Organism: Canis lupus familiaris
Source: miRDB v6.0
Method: targets predicted by MirTarget, scored from 50 to 100; a score above 80 is most likely real

Predicted targets, score 80 to 90 (29):
DDHD2, NEK9, MASP2, CAPG, JAG1, ATP2B2, KCNJ8, CSF1R, POFUT4, KRT124, INTS14, PAX5, ADIPOR2, ANTXR2, PPP4R4, NDRG4, TMEM169, NAA11, SKI, FXYD6, AKAP5, LOC106559329, TAB2, SLC24A2, SLC26A7,
TTC9, MED11, ABCC2, SMIM14

Predicted targets, score 90 to 100 (3):
- PCMTD1 (protein-L-isoaspartate (D-aspartate) O-methyltransferase domain containing 1)
- PIK3CA (phosphatidylinositol-4,5-bisphosphate 3-kinase catalytic subunit alpha)
- CNTNAP2 (contactin associated protein 2)

Transcript models since retired from RefSeq, score 80 or more (57):
XM_003431985 XM_003432745 XM_003435066 XM_005615503 XM_005617066 XM_005618616 XM_005619538 XM_005623479 XM_005628645 XM_005629215 XM_005629216 XM_005629217 XM_005629218 XM_005630310 XM_005630924 XM_005631964 XM_005632159 XM_005632162 XM_005632163 XM_005632318 XM_005632319 XM_005633758 XM_005637060 XM_005637371 XM_005638526
XM_005640221 XM_005640222 XM_005642288 XM_014106444 XM_014109175 XM_014109177 XM_014109973 XM_014110275 XM_014110301 XM_014110316 XM_014110328 XM_014112730 XM_014113785 XM_014115135 XM_014116015 XM_014116140 XM_014116677 XM_014116678 XM_014116679 XM_014116680 XM_014119544 XM_534091 XM_535146 XM_537472 XM_540138
XM_541145 XM_543766 XM_848200 XM_848421 XM_849522 XM_862432 XM_863433

microRNA: cfa-miR-8799e
